Organism: Homo sapiens
Source: DGIdb

Targets (8):
- MAPT (microtubule associated protein tau): DTC
- SMAD3 (SMAD family member 3): DTC
- BAZ2B (bromodomain adjacent to zinc finger domain 2B): DTC
- HSP90AA1 (heat shock protein 90 alpha family class A member 1): DTC
- IDH1 (isocitrate dehydrogenase (NADP(+)) 1): DTC
- KDM4A (lysine demethylase 4A): DTC
- L3MBTL1 (L3MBTL histone methyl-lysine binding protein 1): DTC
- GLP1R (glucagon like peptide 1 receptor): DTC

Compound: NSC-377852
